# osteogenesis imperfecta type 2C

Organism: Homo sapiens
Source: Rat Genome Database disease ontology annotations
Evidence codes: IAGP association of genotype and phenotype

Genes annotated directly (1):
- COL1A1 (collagen type I alpha 1 chain): IAGP from ClinVar

Identifier: DOID:9002369
Synonyms: Osteogenesis Imperfecta, Type 2C; Osteogenesis Imperfecta, Type IIC
Parent terms: is a osteogenesis imperfecta type 2
